Relations of Saccharomyces cerevisiae VPS54 in curated interaction databases, through Pathway Commons

VPS54 interacts with ARL1 (IntAct/BioGRID) [PMID 12620189]; ARR1 (BioGRID) [PMID 22875988]; CCR4 (BioGRID) [PMID 29158339]; RBL2 (IntAct) [PMID 9914379]; RPL7A (BioGRID) [PMID 22940862]; SSA1 (IntAct/BioGRID) [PMID 16429126, 19536198, 22940862]; SSA2 (IntAct/BioGRID) [PMID 16429126, 22940862]; VPS51 (IntAct/BioGRID) [PMID 12377769, 12446664, 12686613, 27428774]; VPS52 (IntAct/BioGRID) [PMID 10637310, 11805826, 12377769, 12395193, 12686613, 16429126 and 4 more]; VPS53 (IntAct/BioGRID) [PMID 10637310, 11805826, 12377769, 16429126, 16452629, 16554755 and 2 more].
VPS54 is in a complex with VPS51 (IntAct) [PMID 14681455]; VPS52 (IntAct) [PMID 14681455]; VPS53 (IntAct) [PMID 14681455].